microRNA set: positive regulation of transforming growth factor beta receptor signaling pathway (GO:0030511)
Species: Mus musculus
Database: miEAA, GO Annotations mature

microRNAs (1):
mmu-miR-21a-5p
